MP_ABSENT_CELIAC_ARTERY
Mus musculus, MSigDB 2026.2.Mm, Mammalian Phenotype Ontology

absence of the short, thick trunk which arises from the front of the abdominal aorta immediately below the aortic opening in the diaphragm

Exact source: MP:0013855

Members (5):
Chtop, Ehbp1l1, Psph, H13, Sh3pxd2a
